microRNA set: epithelial cell proliferation involved in lung morphogenesis (GO:0060502)
Species: Mus musculus
Database: miEAA, GO Annotations indirect mature

microRNAs (14):
mmu-miR-20a-5p, mmu-miR-190a-5p, mmu-miR-208b-3p, mmu-miR-208a-3p, mmu-miR-136-5p, mmu-miR-181a-5p, mmu-miR-324-3p, mmu-miR-499-5p, mmu-miR-758-3p, mmu-miR-5101, mmu-miR-17-5p, mmu-miR-106b-5p, mmu-miR-1192, mmu-miR-495-3p
